microRNA set: positive regulation of receptor recycling
Species: Homo sapiens
Database: miEAA, miRPathDB GO Biological process mature

microRNAs (1):
- hsa-miR-155-5p
